Organism: Homo sapiens
Source: KEA3, ARCHS4.coexp library
Content: genes co-expressed with the kinase across public RNA-seq samples

Co-expressed genes (300):
ABHD17A, ABL1, ABR, ACAP3, ACIN1, ACTN4, ADAM15, ADD1, AKT1, AKT1S1, ANAPC2, ANKRD52, AP1S1, AP2A1, AP3D1, APH1A, APP, ARF3, ARFGAP1, ARHGAP35, ARHGEF11, ARHGEF2, ATAD3A, ATN1, ATP1A1,
ATP2A2, ATXN2L, ATXN7L3, BAG6, BCAR1, BCL9L, BLTP2, BTBD2, CALM3, CAMTA2, CAPN15, CAPNS1, CARM1, CASKIN2, CCAR2, CDC42BPB, CENPB, CEP170B, CHD3, CHERP, CHPF2, CIZ1, CLASRP, CLCN7, CLPTM1,
CLSTN1, CLUH, CMTR1, CNOT12, COL18A1, CPSF1, CPSF7, CSNK1G2, DAB2IP, DAPK3, DAZAP1, DCAF15, DGCR2, DGKZ, DLST, DNAJB2, DNAJC5, DNM2, DVL1, DVL3, DYNLL2, ECE1, EEF2, EIF4G1, ERF,
ERGIC1, EXOC7, FAM168B, FBRS, FBRSL1, FBXL19, FKBP10, FLII, FLNA, GANAB, GCN1, GIPC1, GIT1, GLYR1, GNB1, GNB2, GPR107, GRINA, GSK3A, GTF3C1, HCFC1, HDGF, HDLBP, HIRA, HNRNPL,
HNRNPUL1, HNRNPUL2, HNRNPUL2-BSCL2, HUWE1, HYOU1, ILF3, INCENP, INF2, INO80E, INPPL1, INTS1, IRAK1, IRF2BP1, ISY1-RAB43, KDM5C, KHSRP, KIF1C, KLC2, KLF16, KMT2B, KMT2D, LAMB2, LAMP1, LASP1, LDB1,
LENG8, LMF2, LMNB2, LRP3, LRP5, LRRC59, LSM14B, LZTS2, MAFK, MAP2K2, MAP7D1, MAPK8IP3, MARK2, MAZ, MEGF8, MFN2, MGAT4B, MIB2, MINK1, MLLT1, MLLT6, MOGS, MPRIP, MTA1, MTA2,
MTSS2, MXD4, MYBBP1A, MYH9, MYO1C, NACC1, NACC2, NCLN, NCOR2, NDOR1, NDST1, NELFB, NEURL4, NFE2L1, NIBAN2, NOP9, NPLOC4, NUCB1, NUMA1, OGDH, OGFR, P4HB, PBX2, PCNX3, PES1,
PFKL, PGAP6, PHRF1, PI4KA, PIEZO1, PIK3R2, PIP5K1C, PITPNM1, PKD1, PKD1P1, PKM, PKN1, PLCB3, PLCG1, PLEC, PLEKHM2, PLXNB2, PLXND1, PNPLA6, POLRMT, POM121, PPP1R12C, PPP1R9B, PPP6R1, PRKACA,
PRKCSH, PRR12, PRRC2A, PRRC2B, PSMD3, PTPA, PTPN23, RAB1B, RAB35, RAB5C, RABL6, RAD23B, RAI1, RANGAP1, RAPGEF1, RAVER1, REPIN1, REXO1, RNF187, RNF40, RPS6KA4, RXRA, SBF1, SBNO2, SCAF1,
SCRIB, SDF4, SEC16A, SEC61A1, SELENON, SEPTIN9, SF1, SF3A2, SGSM2, SH3BP5L, SH3GL1, SH3GLB2, SKI, SLC12A4, SLC27A4, SLC2A4RG, SLC38A10, SLC39A7, SLC4A2, SMARCD2, SMG5, SNRNP70, SPTAN1, SRCAP, SREBF1,
SREBF2, SRRM2, STK11, STRN4, SUPT6H, SYMPK, SYNGAP1, SZRD1, TAF15, TBC1D9B, TELO2, TFE3, TLE5, TLN1, TMEM132A, TMEM184B, TMEM259, TMEM63B, TNK2, TNPO2, TNRC18, TOM1L2, TRAF7, TRIM28, TRRAP,
U2AF2, UBA1, UBTF, ULK1, UPF1, USF2, USP19, USP5, VARS1, WDTC1, WIZ, XAB2, YKT6, ZBTB7B, ZC3H7B, ZDHHC5, ZDHHC8, ZMIZ2, ZNF316, ZNF512B, ZNF598, ZNF646, ZNF768, ZNF865, ZSWIM8

Kinase: TAOK2 (TAO kinase 2)
